Organism: Danio rerio
Source: FishEnrichr library Anatomy GeneRIF
Set type: genes linked to the term through PubMed papers that mention both

Genes (16):
- cyp26a1 (cytochrome P450 family 26 subfamily A member 1)
- nr2e3 (nuclear receptor subfamily 2, group E, member 3)
- cyp26b1 (cytochrome P450 family 26 subfamily B member 1)
- meis1b (Meis homeobox 1 b)
- znf703 (zinc finger protein 703)
- cdx4 (caudal type homeobox 4)
- pax2a (paired box 2a)
- pax8 (paired box 8)
- boc (BOC cell adhesion associated, oncogene regulated)
- pcdh19 (protocadherin 19)
- nr2e1 (nuclear receptor subfamily 2, group E, member 1)
- cyp26c1 (cytochrome P450 family 26 subfamily C member 1)
- sfrp1a (secreted frizzled-related protein 1a)
- esrra (estrogen related receptor alpha)
- znf503 (zinc finger protein 503)
- mycn (MYCN proto-oncogene, bHLH transcription factor)

Set: posterior presumptive neural plate
